Organism: Mus musculus
Source: Alliance of Genome Resources disease annotations
Evidence codes: IEA electronic annotation

Associated genes (1):
- Ptger2 (prostaglandin E receptor 2 (subtype EP2)): marker via orthology, IEA based on Ptger2 (Rno)

Disease: secondary hyperparathyroidism of renal origin
Identifier: DOID:12465
Synonyms: hyperparathyroidism due to renal insufficiency
Parent terms: is a secondary hyperparathyroidism; is a kidney disease
